Organism: Homo sapiens
Source: Harmonizome dataset HMDB Metabolites of Enzymes
Set type: metabolite
Association: protein-metabolite associations by manual literature curation
Measurement: association by literature curation

Genes (34):
APOA1 APOA4 APOA5 APOB APOC3 APOE CD36 CEL CES1 CETP CPT1A CPT1B CPT2 DGAT1 DGAT2 LIPA LIPC LIPE LIPF LIPG LPL MGLL MOGAT1 MOGAT2 MOGAT3
MTTP P4HB PLB1 PNLIP PNLIPRP1 PNLIPRP2 PNPLA3 PNPLA4 SLC27A1

Gene set: TG(24:1(15Z)/14:1(9Z)/20:3n6)
Link: http://www.hmdb.ca/metabolites/HMDB52033
